# Basic leucine zipper transcription factors (BZIP)

Organism: Drosophila melanogaster
Source: FlyBase gene groups

Members (21):
Atf-2, Atf3, Atf6, CG7786, cnc, crc, CrebA, CrebB, gt, Irbp18, Jra, kay, maf-S, Pdp1, REPTOR, REPTOR-BP, sisA, slbo, tj, vri, Xbp1

Identifier: FBgg0000726
Parent terms: subgroup of Basic domain transcription factors (BDTF)
